Disease: Charcot-Marie-Tooth disease, axonal type 2W
Species: Danio rerio
Database: Alliance of Genome Resources disease annotations
Description: A Charcot-Marie-Tooth disease type 2 that has material basis in heterozygous mutation in the HARS gene on chromosome 5q31.
Identifier: DOID:0110162
Synonyms: AUTOSOMAL DOMINANT CHARCOT-MARIE-TOOTH DISEASE TYPE 2W; CHARCOT-MARIE-TOOTH DISEASE, AXONAL, AUTOSOMAL DOMINANT, TYPE 2W; Charcot-Marie-Tooth disease type 2W; Charcot-Marie-Tooth neuropathy, type 2W; CMT2W
Parent terms: is a Charcot-Marie-Tooth disease type 2; is a autosomal dominant disease
Evidence codes: IEA electronic annotation

Associated genes (1):
- hars (histidyl-tRNA synthetase): implicated via orthology, IEA based on HARS1 (Hsa), HTS1 (Sce)
